GO term: nucleoside diphosphate catabolic process
Species: Candida albicans SC5314
Database: Gene Ontology annotations
Description: The chemical reactions and pathways resulting in the breakdown of a nucleoside diphosphate, a compound consisting of a nucleobase linked to a deoxyribose or ribose sugar esterified with diphosphate on the sugar.
Identifier: GO:0009134
Synonyms: nucleoside diphosphate breakdown; nucleoside diphosphate catabolism; nucleoside diphosphate degradation
Parent terms: is a nucleoside diphosphate metabolic process; is a nucleoside phosphate catabolic process
Child terms with annotated genes: purine nucleoside diphosphate catabolic process (17); pyrimidine nucleoside diphosphate catabolic process (1); ribonucleoside diphosphate catabolic process (18)
Aspect: biological process
Evidence codes: IBA biological aspect of ancestor

Genes annotated directly (1):
- GDA1 (guanosine diphosphatase): involved in, IBA

Further genes annotated to more specific terms (18):
- CAALFM_C204340CA (gluconokinase)
- CAALFM_C406230CA (apyrase)
- CDC19 (pyruvate kinase)
- PGK1 (phosphoglycerate kinase)
- HXK2 (hexokinase 2)
- TPI1 (triose-phosphate isomerase)
- GND1 (phosphogluconate dehydrogenase (decarboxylating))
- TDH3 (glyceraldehyde-3-phosphate dehydrogenase (phosphorylating))
- GPM2 (Gpm2p)
- PFK1 (6-phosphofructokinase subunit alpha)
- HXK1 (hexokinase 1)
- GLK4 (Glk4p)
- PFK2 (6-phosphofructokinase subunit beta)
- GPM1 (phosphoglycerate mutase)
- ENO1 (phosphopyruvate hydratase)
- PGI1 (glucose-6-phosphate isomerase)
- GLK1 (glucokinase)
- FBA1 (fructose-bisphosphate aldolase)
